striated muscle cell development (GO:0055002)
Caenorhabditis elegans, WormEnrichr library GO Biological Process AutoRIF

Set type: genes linked to the term through PubMed papers that mention both

Genes (29):
catp-6, ceh-19, cpna-1, cyk-1, daf-16, djr-1.1, emr-1, fhod-1, flp-2, ina-1, lem-2, lim-9, lin-14, lin-28, mbl-1, myo-3, nfm-1, pat-6, pdr-1, peel-1, pha-4, rab-3, scpl-1, syd-2, uig-1,
unc-10, unc-25, unc-3, unc-96
